# retrograde transport, endosome to Golgi

Organism: Xenopus tropicalis
Source: Gene Ontology annotations
Aspect: biological process
Evidence codes: IBA biological aspect of ancestor; IEA electronic annotation; ISS sequence or structural similarity

The directed movement of membrane-bounded vesicles from endosomes back to the trans-Golgi network where they are recycled for further rounds of transport.

Genes annotated directly (2):
- arl1 (ARF like GTPase 1): acts upstream of or within, ISS
- washc1 (WASH complex subunit 1): acts upstream of or within, ISS | involved in, IBA

Genes annotated directly: acts upstream of or within, IEA | involved in, IBA (6):
vps35, pheta1, pheta2, vps53, vps29, tbc1d23

Genes annotated directly: acts upstream of or within, IEA (4):
golt1b, snx8, vps50, vps54

Genes annotated directly: involved in, IBA (31):
- bet1l (Bet1 golgi vesicular membrane trafficking protein like)
- dennd2a (DENN/MADD domain containing 2A)
- dennd5a (DENN/MADD domain containing 5A)
- heatr5a (HEAT repeat containing 5A)
- heatr5b (HEAT repeat containing 5B)
- LOC101732662 (sesquipedalian-1)
- mon2 (MON2 homolog, regulator of endosome-to-Golgi trafficking)
- plekha3 (pleckstrin homology domain containing A3)
- plekhj1 (pleckstrin homology domain containing J1)
- prepl (prolyl endopeptidase-like)
- rab9a (RAB9A, member RAS oncogene family)
- rab9b (RAB9B, member RAS oncogene family)
- rgp1 (RGP1 homolog, RAB6A GEF complex partner 1)
- ric1 (RIC1 homolog, RAB6A GEF complex partner 1)
- slc66a2 (solute carrier family 66 member 2, gene 1)
- slc66a2.2 (solute carrier family 66 member 2, gene 2)
- snx1 (sorting nexin 1)
- snx2 (sorting nexin 2)
- snx5 (sorting nexin 5)
- snx6 (sorting nexin 6)
- tbc1d17 (TBC1 domain family member 17)
- tbc1d5 (TBC1 domain family member 5)
- tmem87a (transmembrane protein 87A)
- tmem87b (transmembrane protein 87B)
- ube2o (ubiquitin conjugating enzyme E2 O)
- vps26a (VPS26 retromer complex component A)
- vps26b (VPS26 retromer complex component B)
- vps52 (VPS52, GARP complex subunit)
- vti1a (vesicle transport through interaction with t-SNAREs 1A)
- vti1b (vesicle transport through interaction with t-SNAREs 1B)
- washc2c (WASH complex subunit 2C)

Further genes annotated to more specific terms (4):
- snx12 (sorting nexin 12)
- trappc10 (trafficking protein particle complex subunit 10)
- gcc2 (GRIP and coiled-coil domain containing 2)
- snx3 (sorting nexin 3)

Identifier: GO:0042147
Synonyms: retrograde (endosome to Golgi) transport
Parent terms: is a endosomal transport; is a cytosolic transport
Child terms with annotated genes: early endosome to Golgi transport (2); late endosome to Golgi transport (3); recycling endosome to Golgi transport (1)
